Organism: Homo sapiens
Source: miEAA, miRTarBase mature

microRNAs (10):
hsa-miR-3184-5p, hsa-miR-423-5p, hsa-miR-328-5p, hsa-miR-197-3p, hsa-miR-4762-5p, hsa-miR-335-5p, hsa-miR-150-5p, hsa-miR-6778-3p, hsa-miR-186-3p, hsa-miR-4779

microRNA set: MLN
